HPO Gene-Disease Associations
Organism: Homo sapiens
Source: Harmonizome
Phenotype-causing gene mutations of human phenotypes from disease knowledgebases

mitochondrial malic enzyme reduced: FXN
respiratory paralysis: ALAD, CPOX, HMBS
  Inability to move the muscles of respiration. (Human Phenotype Ontology, HP_0002203)
generalized arterial tortuosity: EFEMP2, SLC2A10, TGFBR1, TGFBR2
  Abnormal tortuous (i.e., twisted) form of arteries affecting most or all arteries. (Human Phenotype Ontology, HP_0004955)
increased serum prostaglandin e2: KCNJ1, SLC12A1
  An increased concentration of prostaglandin E2 in the blood. (Human Phenotype Ontology, HP_0003566)
spinal arteriovenous malformation: ACVRL1, ENG
resistance to activated protein c: F5
  Poor anticoagulant response to activated protein C. A plasma is termed 'APC resistant' when the addition of exogenous APC fails to prolong its clotting time in an activated partial thromboplastin time assay. (Human Phenotype Ontology, HP_0012175)
agenesis of central incisor: EIF4A3
  Agenesis of one or more central incisors, i.e., of lower secondary incisor, lower primary incisor, upper secondary incisor, or of upper central primary incisor. (Human Phenotype Ontology, HP_0006289)
recurrent encephalopathy: CPT1A
  Recurrent episodes of brain dysfunction that may be triggered by factors such as metabolic disturbances or infections. (Human Phenotype Ontology, HP_0007335)
diaphyseal dysplasia: TBXAS1, TMEM165
  An osteosclerosis that has_material_basis_in mutations in the TGFB1 gene which results_in increased bone density located_in long bone. (Human Disease Ontology, DOID_4997)
abnormality of gastrointestinal vasculature: ACVRL1, ENG, VWF
decreased pulmonary function: COL6A2, PLOD1, SLC34A2
normochromic microcytic anemia: DNAJC19
  A type of anemia characterized by an normal concentration of hemoglobin in the erythrocytes and lower than normal size of the erythrocytes. (Human Phenotype Ontology, HP_0004856)
optic glioma: NF1, TSC1, TSC2
  A glioma originating in the optic nerve or optic chiasm. (Human Phenotype Ontology, HP_0009734)
increase in b cell number: CASP10
  An abnormal increase from the normal count of B cells. (Human Phenotype Ontology, HP_0005404)
aplasia/hypoplasia of the distal phalanx of the 5th finger: COL2A1, H19
pituitary adenoma: AIP, CDKN1B, GNAS, MEN1, PRKAR1A, SSTR5
renal atrophy: MUC1
  Atrophy of the kidney. (Human Phenotype Ontology, HP_0012585)
lateral clavicle hook: CDT1, ORC1, RBM8A, SCARF2, SKI, SLC35D1
  An excessive upward convexity of the lateral clavicle. (Human Phenotype Ontology, HP_0000895)
insulin insensitivity: CNBP
  Decreased sensitivity toward insulin. (Human Phenotype Ontology, HP_0008189)
urethral valve: CHRM3, H19, HPSE2, SALL1, SRCAP
  The presence of an abnormal membrane obstructing the urethra. (Human Phenotype Ontology, HP_0010481)
abnormality of primary molar morphology: ADAMTS2
  An abnormality of morphology of primary molar. (Human Phenotype Ontology, HP_0006344)
increased total bilirubin: CPT2, PFKM, PRF1, PRKCSH, SEC63
  Increased concentration of total (conjugated and unconjugated) bilirubin in the blood. (Human Phenotype Ontology, HP_0003573)
sclerosis of finger phalanx: ERCC6, ERCC8, GJA1, TRPS1
  An elevation in bone density in one or more phalanges of the fingers. Sclerosis is normally detected on a radiograph as an area of increased opacity. (Human Phenotype Ontology, HP_0100899)
long thorax: BCOR, FGFR3, NAA10, TRPV4
  Increased inferior to superior extent of the thorax. (Human Phenotype Ontology, HP_0100818)
peripheral pulmonary vessel aplasia: WNT3
abnormality of the epiphysis of the middle phalanx of the 5th finger: BMP2, BMPR1B, GDF5
  Abnormality of the epiphysis of the middle phalanx of the fifth finger. This epiphysis is located on the proximal end of the phalanx. (Human Phenotype Ontology, HP_0004224)
left atrial isomerism: CFC1
  In left atrial isomerism there is a bilateral small finger-shaped morphologically left atrial appendage joining the atrial chamber along a narrow front without an internal terminal crest. (Human Phenotype Ontology, HP_0011537)
increased red blood cell mass: EGLN1, JAK2, SH2B3, VHL
  The presence of an increased mass of red blood cells in the circulation. (Human Phenotype Ontology, HP_0001898)
superiorly displaced ears: ZBTB20
abnormality of mast cells: KIT
  An abnormality of mast cells. (Human Phenotype Ontology, HP_0100494)
